# Melanocyte, Artery

Organism: Mus musculus
Source: CellMarker 2.0
Tissue: Artery
Condition: normal

Marker genes (3):
- Mitf (melanogenesis associated transcription factor): experiment (PMID 33547080)
- Tyrp1 (tyrosinase-related protein 1): experiment (PMID 33547080)
- Dct (dopachrome tautomerase): experiment (PMID 33547080)

Cell Ontology: CL:0000148
Papers: Nitric oxide prevents aortic valve calcification by S-nitrosylation of USP9X to activate NOTCH signaling. Science advances 2021 (PMID 33547080)
